Organism: Homo sapiens
Source: Probes & Drugs

Targets (5):
- AOC3 (amine oxidase copper containing 3): cellular pActivity 4.13
- KCNH2 (potassium voltage-gated channel subfamily H member 2): cellular pActivity 4.54
- LOX (lysyl oxidase): covalent
- LOXL2 (lysyl oxidase like 2): covalent; biochemical pActivity 6.37; cellular pActivity 6.37
- LOXL3 (lysyl oxidase like 3): cellular pActivity 4.62

Compound: PD169093
